Apparent mineralocorticoid excess
Homo sapiens, Orphanet rare diseases and associated genes

A rare form of pseudohyperaldosteronism characterized by very early-onset and severe hypertension, associated with low renin levels and hypoaldosteronism.

Identifier: ORPHA:320
Parent terms: is a Rare genetic cause of hypertension; is a Rare genetic adrenal disease; is a Rare adrenal disease; is a Rare disorder potentially indicated for kidney transplant

Associated genes (1):
- HSD11B2 (hydroxysteroid 11-beta dehydrogenase 2): disease-causing germline mutation(s) (loss of function), PMID:10523339
